# Hepatocyte Liver Human

Organism: Homo sapiens
Source: Enrichr library CellMarker 2024
Set type: marker genes of a cell type
Resource: http://bio-bigdata.hrbmu.edu.cn/CellMarker/

Genes (31):
SLC17A5, AFP, GATA4, CYP2C9, TTR, KRT8, TAT, PM20D1, FOXA1, GPC3, CYP3A4, APOA2, ABCC2, ASGR1, F3, FGB, TBX3, HAVCR1, ICAM1, TGM2, DUOX2, KRT18, APOE, TJP1, MME,
ARG1, CEBPA, GATA6, SERPINA1, HNF4A, FBF1
